Organism: Mus musculus
Source: miEAA, GO Annotations indirect mature

microRNAs (91):
mmu-miR-759, mmu-miR-668-3p, mmu-miR-758-3p, mmu-miR-466i-5p, mmu-miR-294-3p, mmu-miR-466d-5p, mmu-miR-139-5p, mmu-miR-466k, mmu-miR-338-3p, mmu-miR-16-5p, mmu-miR-3058-5p, mmu-miR-3102-3p, mmu-miR-3087-3p, mmu-miR-3089-5p, mmu-miR-342-5p, mmu-miR-202-3p, mmu-miR-101a-3p, mmu-miR-17-5p, mmu-miR-291a-3p, mmu-miR-5107-5p, mmu-miR-9-5p, mmu-miR-129-2-3p, mmu-miR-302d-3p, mmu-miR-541-5p, mmu-miR-340-5p,
mmu-miR-1a-3p, mmu-miR-30a-5p, mmu-miR-3473c, mmu-miR-10b-5p, mmu-miR-30e-5p, mmu-miR-195a-5p, mmu-miR-324-3p, mmu-miR-1195, mmu-miR-149-5p, mmu-miR-322-5p, mmu-miR-223-3p, mmu-miR-34b-5p, mmu-miR-199a-3p, mmu-miR-15b-5p, mmu-let-7b-5p, mmu-miR-129-1-3p, mmu-miR-297a-5p, mmu-miR-3964, mmu-miR-5120, mmu-miR-3470b, mmu-miR-124-5p, mmu-miR-30c-5p, mmu-miR-709, mmu-miR-129-5p, mmu-miR-3073a-5p,
mmu-miR-339-5p, mmu-miR-5135, mmu-miR-3082-5p, mmu-miR-5101, mmu-miR-3108-5p, mmu-miR-292a-5p, mmu-miR-146a-3p, mmu-miR-290a-5p, mmu-miR-150-5p, mmu-miR-665-3p, mmu-miR-425-5p, mmu-miR-134-5p, mmu-miR-362-5p, mmu-miR-466l-5p, mmu-miR-497a-5p, mmu-miR-295-3p, mmu-miR-214-3p, mmu-miR-343, mmu-miR-1907, mmu-miR-146a-5p, mmu-miR-15a-5p, mmu-miR-3088-3p, mmu-miR-202-5p, mmu-miR-302a-3p, mmu-miR-29b-1-5p,
mmu-miR-7b-5p, mmu-miR-712-5p, mmu-miR-155-5p, mmu-miR-433-3p, mmu-miR-706, mmu-miR-302b-3p, mmu-miR-503-5p, mmu-miR-182-5p, mmu-miR-10a-5p, mmu-miR-124-3p, mmu-miR-804, mmu-miR-3060-3p, mmu-miR-29a-3p, mmu-miR-181a-5p, mmu-miR-24-3p, mmu-miR-145a-5p

microRNA set: cellular response to epidermal growth factor stimulus (GO:0071364)
